# reproductive process

Organism: Rattus norvegicus
Source: Gene Ontology annotations
Aspect: biological process
Further genes annotated only to more specific terms: 1939
Evidence codes: ISS sequence or structural similarity

A biological process that directly contributes to the process of producing new individuals by one or two organisms. The new individuals inherit some proportion of their genetic material from the parent or parents.

Genes annotated directly (1):
- Pcsk4 (proprotein convertase subtilisin/kexin type 4): involved in, ISS

Identifier: GO:0022414
Parent terms: is a biological_process
Child terms with annotated genes: developmental process involved in reproduction (1261); acrosome reaction (27); embryo implantation (70); fertilization (237); sexual reproduction (1247); ovulation cycle process (79); mating plug formation (2); multi-organism reproductive process (319); multicellular organismal reproductive process (1261); meiotic cell cycle (251); positive regulation of flagellated sperm motility involved in capacitation (4); sperm motility (218); meiotic cell cycle process (224)
